MP:0004499 increased incidence of tumors by chemical induction
Mus musculus, Enrichr library MGI Mammalian Phenotype 2017

Set type: genes associated with a phenotype

Genes (85):
- Ralgapa2 (Ral GTPase activating protein, alpha subunit 2 (catalytic))
- Plcl1 (phospholipase C-like 1)
- Trp73 (transformation related protein 73)
- Epha2 (Eph receptor A2)
- Tnfsf10 (tumor necrosis factor (ligand) superfamily, member 10)
- Atg4c (autophagy related 4C, cysteine peptidase)
- Nit1 (nitrilase 1)
- Errfi1 (ERBB receptor feedback inhibitor 1)
- Ppp2r1a (protein phosphatase 2, regulatory subunit A, alpha)
- Ceacam1 (CEA cell adhesion molecule 1)
- Gast (gastrin)
- Irf1 (interferon regulatory factor 1)
- Ip6k2 (inositol hexaphosphate kinase 2)
- Aldh2 (aldehyde dehydrogenase 2, mitochondrial)
- Pparg (peroxisome proliferator activated receptor gamma)
- Egr1 (early growth response 1)
- Xpa (xeroderma pigmentosum, complementation group A)
- Cd226 (CD226 antigen)
- Cyld (CYLD lysine 63 deubiquitinase)
- Flcn (folliculin)
- Rae1 (ribonucleic acid export 1)
- THUMPD3-AS1
- Cav1 (caveolin 1, caveolae protein)
- Rassf1 (Ras association (RalGDS/AF-6) domain family member 1)
- Slc7a11 (solute carrier family 7 (cationic amino acid transporter, y+ system), member 11)
- Ncoa3 (nuclear receptor coactivator 3)
- Trp53 (transformation related protein 53)
- Yap1 (yes-associated protein 1)
- Bub1 (BUB1, mitotic checkpoint serine/threonine kinase)
- Foxm1 (forkhead box M1)
- Bub3 (BUB3 mitotic checkpoint protein)
- Wwox (WW domain-containing oxidoreductase)
- Bap1 (Brca1 associated protein 1)
- Tgfbr2 (transforming growth factor, beta receptor II)
- Skil (SKI-like proto-oncogene)
- Apc (APC, WNT signaling pathway regulator)
- Tgfbi (transforming growth factor, beta induced)
- Ttll3 (tubulin tyrosine ligase-like family, member 3)
- Hint1 (histidine triad nucleotide binding protein 1)
- Cygb (cytoglobin)
- Vhl (von Hippel-Lindau tumor suppressor)
- Ifnar2 (interferon (alpha and beta) receptor 2)
- Mif (macrophage migration inhibitory factor (glycosylation-inhibiting factor))
- Chordc1 (cysteine and histidine rich domain containing 1)
- Mir34a (microRNA 34a)
- Ifnar1 (interferon (alpha and beta) receptor 1)
- Cebpa (CCAAT/enhancer binding protein alpha)
- Prkch (protein kinase C, eta)
- Klf10 (Kruppel-like transcription factor 10)
- Msh2 (mutS homolog 2)
- Cul9 (cullin 9)
- Mxi1 (MAX interactor 1, dimerization protein)
- Nfe2l2 (nuclear factor, erythroid derived 2, like 2)
- Ltf (lactotransferrin)
- Chfr (checkpoint with forkhead and ring finger domains)
- Tsc1 (TSC complex subunit 1)
- Nlrp6 (NLR family, pyrin domain containing 6)
- Ahr (aryl-hydrocarbon receptor)
- Fhit (fragile histidine triad gene)
- Ppard (peroxisome proliferator activator receptor delta)
- Ercc2 (excision repair cross-complementing rodent repair deficiency, complementation group 2)
- Ppargc1a (peroxisome proliferative activated receptor, gamma, coactivator 1 alpha)
- Cdkn1b (cyclin dependent kinase inhibitor 1B)
- Chek2 (checkpoint kinase 2)
- Uaca (uveal autoantigen with coiled-coil domains and ankyrin repeats)
- Thbs2 (thrombospondin 2)
- Rhob (ras homolog family member B)
- Ski (ski proto-oncogene)
- Stk11 (serine/threonine kinase 11)
- Mir203 (microRNA 203)
- Cat (catalase)
- Mapk8 (mitogen-activated protein kinase 8)
- Ndrg1 (N-myc downstream regulated gene 1)
- Pms2 (PMS1 homolog2, mismatch repair system component)
- Gpa33 (glycoprotein A33 transmembrane)
- Sf1 (splicing factor 1)
- Ptprt (protein tyrosine phosphatase receptor type T)
- Trp53inp1 (transformation related protein 53 inducible nuclear protein 1)
- Folr1 (folate receptor alpha)
- Trpv1 (transient receptor potential cation channel, subfamily V, member 1)
- B3gnt6 (UDP-GlcNAc:betaGal beta-1,3-N-acetylglucosaminyltransferase 6)
- Cdkn1a (cyclin dependent kinase inhibitor 1A)
- Map3k6 (mitogen-activated protein kinase kinase kinase 6)
- Ranbp2 (RAN binding protein 2)
- Map3k8 (mitogen-activated protein kinase kinase kinase 8)
